microRNA set: positive regulation of Notch signaling pathway (GO:0045747)
Species: Homo sapiens
Database: miEAA, GO Annotations mature

microRNAs (2):
hsa-miR-126-5p, hsa-miR-212-3p
